microRNA set: Hepatitis b virus infection
Species: Homo sapiens
Database: miEAA, MNDR precursor

microRNAs (38):
- hsa-let-7c
- hsa-mir-1-1
- hsa-mir-1-2
- hsa-mir-101-1
- hsa-mir-101-2
- hsa-mir-106a
- hsa-mir-106b
- hsa-mir-122
- hsa-mir-125a
- hsa-mir-132
- hsa-mir-141
- hsa-mir-146a
- hsa-mir-149
- hsa-mir-150
- hsa-mir-15a
- hsa-mir-16-1
- hsa-mir-18a
- hsa-mir-18b
- hsa-mir-196a-1
- hsa-mir-196a-2
- hsa-mir-197
- hsa-mir-215
- hsa-mir-22
- hsa-mir-223
- hsa-mir-23b
- hsa-mir-25
- hsa-mir-26a-1
- hsa-mir-27a
- hsa-mir-29a
- hsa-mir-323b
- hsa-mir-338
- hsa-mir-34b
- hsa-mir-34c
- hsa-mir-372
- hsa-mir-373
- hsa-mir-501
- hsa-mir-583
- hsa-mir-663a
